Organism: Mus musculus
Source: Mouse Genome Informatics, Mammalian Phenotype annotations of single-gene genotypes

Genes whose perturbation gives this phenotype (10):
- Dnah11 (dynein, axonemal, heavy chain 11): Dnah11<tm1Ssp>/Dnah11<tm1Ssp> PMID:10556073; Dnah11<tm1Bknr>/Dnah11<tm1Bknr> PMID:12859898
- Bicc1 (BicC family RNA binding protein 1): Bicc1<tm1Bdc>/Bicc1<tm1Bdc> PMID:19666828
- Clxn (calaxin): Clxn<tm1.1Osb>/Clxn<tm1.1Osb> PMID:31240264
- Pierce1 (piercer of microtubule wall 1): Pierce1<tm2b(EUCOMM)Wtsi>/Pierce1<tm2b(EUCOMM)Wtsi> PMID:34715025
- Cimap3 (ciliary microtubule associated protein 3): Cimap3<tm1.1Heli>/Cimap3<+> PMID:20643351
- Cfap45 (cilia and flagella associated protein 45): Cfap45<em1Hmd>/Cfap45<em1Hmd> PMID:33139725
- Dnaaf11 (dynein axonemal assembly factor 11): Dnaaf11<tm1.2Hmd>/Dnaaf11<tm1.2Hmd> PMID:27353389
- Invs (inversin): Invs<inv>/Invs<inv> PMID:10549278
- Pierce2 (piercer of microtubule wall 2): Pierce2<em1(IMPC)H>/Pierce2<em1(IMPC)H> PMID:34715025
- Noto (notochord homeobox): Noto<tm2.1(Foxj1)Gos>/Noto<tm2.1(Foxj1)Gos> PMID:22357932

Further genes annotated to more specific terms (5):
Foxj1 Ift46 Kif3a Mks1 Odad4

Phenotype: abnormal motile primary cilium physiology
any functional anomaly of the cilia of the mouse embryo found on the cells of the embryonic node, which generate flow of extraembryonic fluid surrounding the node in a distinct twirling motion that directs fluid flow asymmetrically across the cellular surface to affect asymmetric body plan organization
Identifier: MP:0008933
Synonyms: abnormal embryonic cilia physiology; abnormal embryonic ciliary physiology; abnormal motile primary cilia physiology; abnormal nodal cilium physiology
Parent terms: is a abnormal embryonic tissue physiology; is a abnormal motile cilium physiology; is a abnormal primary cilium physiology
Child terms with annotated genes: absent nodal flow (7)
